KMS28BM (part 1 of 2)
Homo sapiens, Harmonizome dataset CCLE Cell Line Gene CNV Profiles

cell line derived from haematopoietic_and_lymphoid_tissue (Cancer Cell Line Encyclopedia)

Set type: cell line
Association: gene-cell line associations by copy number variation of gene across cell lines
Measurement: copy number variation by microarray

High copy number (541):
LOC388692, HSPA6, FCGR3A, FCGR2A, RBM11, LOC220729, HSPA7, FCGR2C, FCGR3B, POMZP3, H2AC20, H2AC21, H2BC21, FCGR2B, DTX2P1-UPK3BP1-PMS2P11, PRIMPOL, MYO1H, BOLA1, SV2A, PMS2P9, LOC100133091, LOC100506801, DUSP12, LRRC52, PRDX6,
CENPL, SLC9C2, MIR556, SPATA46, MIR4654, LMX1A, KLHL20, NOS1AP, FCRLA, FCRLB, ECE1, RXRG, DARS2, OLFML2B, FAM43B, CAMK2N1, MUL1, LINC01141, HP1BP3, SH2D5, KIF17, PINK1, DDOST, EIF4G3, LOC400794,
LOC730159, UAP1, UHMK1, C1orf226, SH2D1B, NOMO2, ANKRD45, PADI6, PADI4, RCC2, ESPNP, VWA5B1, PLA2G2F, PLA2G2D, PLA2G2E, OTUD3, PLA2G2A, PLA2G5, ABCC6P1, CFAP126, SDHC, MPZ, LY9, PADI1, SDHB,
PADI2, USP21, NIT1, UFC1, PFDN2, PPOX, B4GALT3, DEDD, KLHDC9, ADAMTS4, UMODL1, TOMM40L, NR1I3, APOA2, FCER1G, NDUFS2, MIR5187, TSTD1, NECTIN4, USF1, ARHGAP30, F11R, ITLN2, KLHDC7A, AKR7A2,
IGSF21, ACTL8, UBXN10, PLA2G2C, SLC66A1, EMC1, MRTO4, AKR7A3, LOC100506730, ALDH4A1, MIR4695, TAS1R2, ITLN1, PAX7, CDA, RNF186, HTR6, NBL1, TMCO4, MICOS10, MICOS10-NBL1, CD244, PCP4L1, ARHGEF10L, UBR4,
LCE1F, KPRP, RPL31P11, AKR7L, CAPZB, SPRR2G, SPRR2C, LELP1, LORICRIN, PRR9, SPRR4, SPRR1A, CRB1, SHE, UBE2Q1, PADI3, SPRR2F, LTAP1, HAX1, ATP8B2, AQP10, UBAP2L, TPM3, CFAP141, MIR190B,
PGLYRP3, PGLYRP4, SPRR3, SPRR1B, SMCP, LCE6A, IVL, MFAP2, LCE1C, SMIM1, LINC01134, GFOD3P, CCDC27, ATP13A2, DFFB, LRRC47, C1orf174, S100A7P3, S100A7A, CEP104, LCE1A, LCE1B, LOC284661, LHX9, C1orf53,
DENND1B, TDRD10, IL6R, S100A7, SPRR2D, SPRR2A, SPRR2B, DENND4B, RAB13, CRTC2, CREB3L4, SLC39A1, JTB, RPS27, SLC27A3, GATAD2B, ILF2, NPR1, SNAPIN, IFFO2, AJAP1, S100A6, SPRR2E, PRDM2, S100A16,
S100A14, S100A13, S100A1, CHTOP, TPRG1L, WRAP73, TP73, MIR4689, LINC01346, MIR4417, NEK7, ANKRD36B, S100A5, LOC285074, S100A8, S100A9, INTS3, VAMP3, UTS2, PER3, DFFA, CENPS-CORT, CORT, CENPS, PDPN,
ATF6, NUP210L, S100A3, S100A2, S100A4, ACOT7, MIR551A, MIR4632, DRAXIN, FBXO2, FBXO6, MAD2L2, DISP3, HES3, GPR153, RPL22, ICMT, RNF207, CHD5, ANGPTL7, MTOR-AS1, UBIAD1, LOC730102, RASAL2-AS1, TNFRSF9,
PARK7, ERRFI1, CFAP107, AADACL4, LOC400736, PRAMEF12, AADACL3, S100A12, RBP7, MASP2, TARDBP, DHRS3, CIROZ, PLOD1, MIIP, MFN2, TNFRSF8, KIAA2013, AGTRAP, MTHFR, MIR34A, RNU6-48P, TNFRSF1B, FBXO44, MTOR,
SRM, EXOSC10, KCNAB2, MIR4252, ESPN, HES2, SEC16B, GPR157, PRAMEF1, PRAMEF16, LRRC38, NMNAT1, PEX14, PGD, CASZ1, PTPRT, NPPB, CLCN6, NPPA, NPPA-AS1, MIR4251, PRDM16-DT, ACTRT2, NOL9, PLEKHG5,
TAS1R1, TNFRSF25, ZBTB48, PHF13, THAP3, KLHL21, DNAJC11, TMEM201, UBE4B, VPS13D, NOX5, SF3B4, MTMR11, SLC2A5, SLC2A7, MST1L, PRAMEF17, PRAMEF11, LZIC, CTNNBIP1, MEGF6, ARHGEF16, PRAMEF14, ZNF468, PRAMEF9,
PRAMEF15, SLC45A1, CA6, RASAL2, OTUD7B, FOXD4, LOC391003, PRAMEF19, ZNG1A, DOCK8-AS1, PIK3CD-AS1, PLEKHO1, CLSTN1, NPHP4, PRDM16, SPATA21, PRPF3, C1orf54, ANP32E, APH1A, CA14, CIART, PIK3CD, RASGRP2, VPS45,
PRAMEF20, NECAP2, SZRD1, MRPS21, ENO1-AS1, ENO1, REXO2, H6PD, NXPE4, NXPE1, PLCH2, PANK4, HES5, PRXL2B, LOC115110, TNFRSF14, PYGM, SF1, MMEL1, ILDR2, RBM7, LOC100129534, NXPE2, MORN1, KLHL17,
PLEKHN1, MIB2, FNDC10, TMEM240, ATAD3A, USP2-AS1, HES4, PERM1, ISG15, TTC34, RER1, PEX10, FAAP20, LOC100130417, GABRD, SKI, COL26A1, CALML6, TMEM52, CFAP74, MFRP, RNF26, C1QTNF5, AURKAIP1, USP2,
MCAM, THY1, SLC35E2B, MXRA8, LCE1D, MMP23B, SSU72, ANKRD36, CCNL2, LOC148413, MRPL20, NADK, ANKRD65, TMEM278, VWA1, ATAD3C, ATAD3B, NOC2L, SPSB1, CAMTA1, NECTIN1, APOA5, PRKCZ, SIK3-IT1, HTR3A,
TAS1R3, CPTP, DVL1, PUSL1, INTS11, MAP4K2, MEN1, ACAP3, BACE1, BACE1-AS, TMPRSS5, CLDN25, NNMT, ZW10, LCE1E, CEP164, C11orf71, CROCCP3, RNF214, SAMD11, PCSK7, LOC100652768, TAGLN, SIDT2, OR2A7,
ARHGEF34P, CROCC, ZBTB16, APOA4, APOA1, APOC3, NHERF4, NLRX1, ABCG4, DRC12, VPS11, RNF223, DPAGT1, HINFP, H2AX, C2CD2L, HMBS, ZPR1, BUD13, EPHA3, CBL, HYOU1, FCGR1CP, SLC37A4, HTR3B,
SCNN1D, MMP23A, TMPRSS13, FXYD6-FXYD2, FXYD6, FXYD2, USP28, ANKK1, DRD2, MIR4301, DSCAML1, PLET1, PTS, AGRN, SLC25A33, LINC01342, HNRNPCL2, MIR429, MIR200B, MIR200A, CDC42BPG, C1orf159, MIR4492, UPK2, CXCR5,
BCL9L, LOC100288069, NCAM1-AS1, TTC12, BCO2, TEX12, IL18, SDHD, TIMM8B, TNFRSF18, CROCCP2, B3GALT6, TNFRSF4, SDF4, TTLL10, DDX6, NCAM1, PIH1D2, DLAT, LINC00900, OR4F4, TREH, PHLDB1, RPS25, MIR3656,
TRAPPC4, RPL23AP64, NKAPD1, TRIM29, FDXACB1, CFAP68, C1QTNF12, CRYAB, C11orf52, DIXDC1, HSPB2, HSPB2-C11orf52, GNB1, PAFAH1B2, PRSS1, UBE2J2

Low copy number (2420):
ATXN8OS, LINC00937, LINC00550, GPR12, GPR19, MIR613, RNF6, CDKN1B, WASF3, TUBA3E, CDK8, PHLDB2, GRB2, APOLD1, RB1, LINC00462, CYSLTR2, SLC44A5, PCDH9, DLX2, PDK1, MYL12A, SLC8A1-AS1, GYPC, SLCO1B3,
FGGY, AK5, FKBP7, PARN, MIR1258, CWC22, RGL1, CIMAP1B, TMEM263, CRY1, RIC8B, LOC100505978, TCP11L2, MTERF2, CKAP4, TSNARE1, NT5DC3, ASCL1, NFYB, HCFC2, PAH, LINC00485, GLT8D2, TDG, HSP90B1,
UQCC6, MIR3652, FICD, ISCU, SART3, CORO1C, SELPLG, TMEM119, GNPTAB, DRAM1, SYCP3, WASHC3, SPIC, ARL1, SLC17A8, DEPDC4, SCYL2, ZNF26, UTP20, GAS2L3, SLC25A12, ANO2, FFAR3, LINC01124, SP5,
MAP3K20-AS1, UBR3, GAD1, DYNC1I2, CDCA7, GORASP2, DCAF17, METTL8, SSB, METTL5, RAPGEF4-AS1, KLHL23, PPIG, CFAP210, PHOSPHO2, METAP2, HAL, ELK3, IGLL5, LINC01116, MIR1246, IFT70A, HNRNPA3, HOXD4, HOXD1,
HOXD3, MIR10B, HAGLR, RBM45, MIR3128, NFE2L2, IFT70B, SCRN3, CIRSR, SP9, LINC01305, GRIN2B, PJVK, TTN-AS1, PSG2, MIR331, MIR3685, AMDHD1, KLHL1, SCN7A, SLC9A7P1, MIR4303, MIR1251, MIR135A2, APAF1,
LTA4H, ZNF705D, LOC392196, ZNF268, CDK17, C12orf42, SSH1, NUAK1, IGF1, PMCH, PARPBP, NUP37, MYBPC1, ACTR6, TACSTD2, TMPO-AS1, LOC643770, IKBIP, SNORA53, MIR561, NUP35, FRZB, NEUROD1, MIR4437, DNAJC10,
ZSWIM2, UBE2E3, MAP3K20, DLX1, PHOSPHO2-KLHL23, DHRS9, SPC25, KLHL41, CERS6-AS1, BBS5, FASTKD1, B3GALT1, COL5A2, MIR3129, USP44, SLC40A1, MSTN, PMS1, DIRC1, HIBCH, INPP1, MIR3606, MIR1245A, MIR1245B, ASNSD1,
ORMDL1, MFSD6, COL3A1, NEMP2, NABP1, ANKAR, GSTT2B, PRKRA, AGPS, MTX2, HOXD8, HOXD9, EVX2, HOXD-AS2, HOXD12, HOXD13, HOXD10, HOXD11, MIR933, CHRNA1, ATP5MC3, ATF2, OLA1, PLEKHA3, CCDC38,
MIR5700, CEP83-DT, HAT1, PCGEM1, CLLU1-AS1, CLLU1, PLEKHG7, TTC21B-AS1, LOC100506124, TTC21B, TMEM61, MIR4426, TRIM67, FSAF1, DEFB130A, LOC100133267, FAM66D, USP17L2, USP17L7, LOC728739, PWP1, PRDM4, ASCL4, RFX4, LOC100287944,
METAP1D, FAM90A10, FAM90A7, BLTP3B, GOLGA2P5, MIR1827, NR2C1, MYSM1, TTN, WSCD2, TMPO, SLC25A3, GULP1, MKRN9P, FAM151A, ITPRID2, TFPI, G6PC2, AKAP19, MYO1B, NAB1, SP3, STAG2, LOC100130691, PDE11A,
LNPK, CHN1, GPR155, WIPF1, TMEM53, MIR5584, SNORD46, KIF2C, SNORD55, BEST4, SNORD38B, SNORD38A, RPS8, DYNLT4, BTBD19, PLK3, UROD, HECTD3, EIF2B3, FAM171B, CEP83, LOC100507634, MIR4422, KERA, LUM,
EPYC, CCER1, MRPL42, SOCS2-AS1, SOCS2, TM2D1, MIR4711, JUN, CYP2J2, BSND, ORC1, PRPF38A, CC2D1B, BTF3L4, KTI12, TUT4, ZFYVE9, GPX7, ECHDC2, SHISAL2A, COA7, ZYG11A, C22orf46P, TOB2, PHF5A,
TEF, CSDC2, PMM1, POLR3H, CHADL, XRCC6, ACO2, DESI1, ZC3H7B, SPAG11A, CHPT1, DEFB4A, ANGPTL5, CEP126, CFAP300, DEFB4B, TXNDC12, MIR761, RAB3B, WDR75, TTC4, MED15P9, CCDC74B, PPP1R1C, SLC5A7,
TUSC3, ITGA6, CYBRD1, SNRPF, OSGEPL1, NTN4, KRT19P2, MIR492, NDUFA12, ARMH1, VEZT, LPAR6, SNU13, ALG6, FOXD3, DLEU2L, USP1, NUDT4, FSIP2, DCN, LINC00615, PROC, MIR4783, IWS1, MAP3K2,
LIMS2, GPR17, MYO7B, SAP130, POLR2D, AMMECR1L, SFT2D3, CYP27C1, SMPD4, L1TD1, GALNT3, MAGOH, CZIB, CPT2, JUN-DT, PTCH2, RPE65, DEPDC1, MIR1262, ITGB3BP, DMRTB1, SLC25A3P1, DIO1, YIPF1, IFT25,
TMEM59, CYB5R5, MRPL37, MIR4781, LDLRAD1, TCEANC2, LOC389033, LRRC42, IL1RN, ZC3H15, TMEM123, MIR3920, DDI1, MMP8, RLIG1, MMP3, MMP1, MMP10, MMP27, WTAPP1, CEP290, TMTC3, TLK1, MMP20, ZC3H11D,
RANGAP1, L3MBTL2, SNORD43, SNORD83A, SNORD83B, SNORD139, GUCD1, SNRPD3, ARHGAP42, ATF4, RPS19BP1, OMA1, TTC41P, MIR4267, STAU1, GCA, DPP4, FAP, GCG, KITLG, APOBEC3D, RNF11, ZNF804A, ANKRD13C-DT, CTH,
CAVIN2, SRSF11, MROH7, MROH7-TTC4, ANKRD13C, BTG1, POTEF, ZRANB2-DT, MIR4266, SH3RF3-AS1, SULT1C2, MIR4265, CCDC138, SOWAHC, SEPTIN10, CHCHD5, POLR1B, IL37, SLC20A1, FLJ42351, IL1A, IL1B, CKAP2L, MIR4774, NCKAP1,
DUSP19, ITGA4, NOSTRIN, GLS, RFPL1S, RFPL1, ASB17, ACADM, MIR4794, SLC39A10, POM121L9P, SNORD45A, SNORD45C, LOC728084, PIGK, USP24, ANGPTL3, ATG4C, UBE2N, ERCC3, UGGT1, ZNF705B, WDR33, LOC100507564, SELENOM,
HOOK1, C1orf87, INPP5J, ECRG4, EFCAB7, HS6ST1, ACTR3, LOC100499194, RGPD4, PODN, ZYG11B, SEC14L2, CCDC157, KIAA1656, RNF215, MTFP1, NDC1, LINC01102, PANTR1, LINC01114, POU3F3, RAB6C, GNG5, RPF1, UOX,
MMP12, TTL, BIRC2, BIRC3, MIR4693, DNAJB7, ST13, MIR4766, XPNPEP3, SLC25A17, SYT10, ANAPC1, TMEM87B, MERTK, ZC3H6, RGPD8, POM121L10P, ZC3H8, TOP1P2, BCRP3, PAX8, PAX8-AS1, PIWIL3, GGT1, LRRC75B,
ST6GAL2, LHFPL7, RGPD3, FOXD4L1, CRYBB3, DDX18, MIR4782, STAB2, ADORA2A, MIR33A, INSIG2, CMKLR1, SEPTIN3, CCDC134, SMIM45, CENPM, DPP10-AS1, SHISA8, SREBF2, SF3A1, UQCR10, OSM, ASCC2, CASTOR1, MTLN,
TBC1D10A, LIF, RGPD4-DT, SNORA70F, MIR3653, SNORD125, AP1B1, PSMD14, IFIH1, LINC01106, PGM1, SCN2A, MTMR3, ZMAT5, APOBEC3G, APOBEC3F, CBX7, TTC39A, OSBPL9, MIR3671, MIR101-1, SERBP1, IL12RB2, TSN, CFAP221,
TMEM177, PTPN4, TFCP2L1, GADD45A, TMEM185B, DIRAS3, INSL5, MIR3117, IL23R, ENTHD1, WBP2NL, TMEM37, DBI, YAP1, NOL12, GGA1, SH3BP1, CDC42EP1, LGALS2, LGALS1, PIN1P1, LRRC40, EN1, RRM2, MFNG,
MIR186, CARD10, IL36G, ZRANB2, DYNLT5, IL36A, IL36B, SULT1C3, PPP2R3C, SULT1C4, GCC2, INSM2, SULT1C5P, RANBP2, PSMA6, SMTN, CERKL, NEDD1, LOC100128531, TMEFF2, STAT4, NFKBIA, MSH4, SUSD2, GGT5,
MIR5702, RABGGTB, SNORD45B, POC1B-GALNT4, GALNT4, NIFK, DUSP6, RNU4ATAC, IL38, TTC22, C1QL2, ATP2B1-AS1, TCTN2, LRP8, PLA2G3, MIR3928, PIK3IP1, PATZ1, RNF185, DRG1, MALL, LIMK2, SLC35F5, TGFBRAP1, GPR45,
TSLIG2, MRPS9, FHL2, IFI44, ZSWIM5, CCDC93, LOC646736, H3P6, ATP2B1, LINC01191, MIR4423, IFI44L, LOC643339, VTI1B, ARG2, RDH11, PIGH, SLC35E4, SEC14L4, SDC4P, SEC14L3, SEC14L6, TCN2, PES1, MIR3200,
MORC2-AS1, MORC2, CDCP2, RAB6C-AS1, SSX2IP, SAMD13, DNASE2B, MCOLN3, TUG1, MMP13, DCUN1D5, BRMS1L, MMP7, LOC400927, RBX1, LOC100506472, TAB1, MIEF1, RPL3, PSD4, MGAT3, PLGLA, SGSM1, RABL2A, NIPSNAP1,
CALCRL, NEFH, CABP7, APOBEC3H, HORMAD2, LOC100130899, SLC38A11, GRB14, SCN3A, RHBDD3, SLC4A10, MIR4785, EIF2S1, PLEK2, NRDC, INHBB, LINC01101, GNG12, EPB41L5, DNAI4, C1orf141, TTLL7, G2E3, HSD52, TEX21P,
ANO4, C2orf76, IFT27, LL22NC01-81G9.3, CYTH4, MIR659, MIR658, DOCK7, CSF2RB, CIMIP4, TST, RAC2, NCF4, MPST, ANKRD54, GALR3, SSTR3, IL2RB, H1-0, GCAT, PDXP, IL36RN, CBX6, ZRANB2-AS1, ACVR1,
DMC1, ERMN, KDELR3, NR4A2, GPD2, UXS1, RAPGEF4, ITGAV, FOXRED2, H3-5, SLC25A37, IRS1, GPR33, IMP4, VMA22, PTPN18, FAM177A1, EIF3D, LINC00466, SLC35D1, FLJ31662, CNN3, EEA1, ABCD3, YWHAH-AS1,
YWHAH, KMT5A, RILPL2, TMED2, DDX55, RILPL1, MIR3908, SNRNP35, C1orf146, BTBD8, EPHX4, SCN1A, DDX11L2, DNAJB4, GIPC2, LOC285000, ARHGAP29, EIF3L, MIR760, GCLM, ATP6V1D, DNTTIP2, MN1, LOC646626, BCL10,
C1orf52, ST6GALNAC5, AP1B1P1, MIR3679, RFPL2, RFPL3S, RFPL3, RTCB, DUSP18, GAL3ST1, OSBP2, PHETA2, SMDT1, NAGA, MCOLN2, PARS2, POLR3B, WDSUB1, ACMSD, CCNT2, CCNT2-AS1, ABTB3, ZNHIT6, MAP3K19, ODF2L,
CLCA1, DDX17, RALGAPA1, MIR624, FBLN7, LOC100506071, MIR1281, ZNG1B, STRN3, LOC100129046, UPB1, CACNA1I, THOC5, ADSL, SH3GLB1, TNFRSF13C, COBLL1, TBR1, GAS2L1, RASL10A, FUBP1, BUB1, NEXN, EWSR1, RESF1,
EMID1, SSBP3, EPS15, FGD6, CDK2AP1, MTRFR, FIGN, PRORP, AK4, RALB, CHURC1, GPX2, RAB15, LINC01364, LMO4, MIR4706, FNTB, LOC100506321, LINC01140, CHURC1-FNTB, MIER1, SGIP1, AKAP5, ZBTB25, MIR3199-1,
MIR3199-2, ZBTB1, HSPA2, PITPNB, TTC28-AS1, ZNF326, GEMIN8P4, LRRC8C-DT, LRRC8B, PPP1R36, LRRC8C, MTHFD1, F3, CYP2D6, CYP2D7, GRAP2, MIR4764, UPP2, LINC01619, CYTIP, LYPD1, ACVR1C, FAM227A, CBY1, MRTFA,
YARS2, NPTXR, DNAL4, TOMM22, JOSD1, LIMS1, SRRD, SUN2, HPS4, TFIP11, ASPHD2, STK39, GBP1P1, ISX, GFI1, LOC401010, CLASP1, FAR2P2, MAFF, TUBA3D, POC1B, LINC01120, LINC03124, RAB6D, GPR148,
POTEE, CCDC74A, LOC440910, DTD2, TMEM184B, CSNK1E, CACNA1C-IT3, PCSK9, C22orf23, POLR2F, MICALL1, CACNA1C-AS4, RPAP2, RWDD3, TLCD4, LOC729970, MIR3909, TOM1, HSP90B3P, EIF2B1, ATP6V0A2, CDC7, KIAA1671, SCTR, ZZZ3
